Transcription factor: ZNF277 (zinc finger protein 277)
Species: Homo sapiens
Database: ChEA3, Enrichr query co-occurrence library
Content: the 300 genes that most often appear with the factor in gene lists submitted for enrichment analysis

Co-occurring genes (297):
NCOA3 CTDSP2 TXNIP HBP1 BHLHE40 BTG1 KLHL24 ITM2C EGR1 LRIG1 DDIT4 HOOK2 EPRS1 YPEL5 SLC38A1 CCNG2 CREBRF PRKCSH TSC22D3 POLR1G PRNP MRPS12 PCMTD1 GNPDA1 GLRX
CCNG1 ARID5B DUSP12 SOX4 TP53INP1 COLEC11 DDR2 SGK1 CD44 IGBP1 RGS2 FBXO32 ANXA1 DPYSL2 SLC38A2 TSC22D1 CD55 WSB1 TMEM59 MRPS7 H2AC6 ALCAM MXI1 HSPH1 IDH1
TFRC NFKBIA KLF6 MYLIP SCARB2 TRAF3 BNIP3L EIF4A2 ID2 CBLB CDK6 INSIG1 DNAJB9 PXDN IRS2 PDCD4 SERPINB8 LDLR EIF4B HSPA8 EIF3E PDPK1 PMAIP1 OPTN CITED2
BCL6 RND3 MTHFD2 BAZ2B ATF3 ADD3 AURKB TFPI NAMPT IFRD1 NRIP1 ASNS PNRC1 CDK19 SYF2 YPEL2 HMGCS1 SMIM14 GADD45A CDKN1A FOS NAP1L1 BTG2 CAMLG MYC
NDRG1 SLC22A5 ATOSA EFNA2 JUN OSER1 KLF9 TAX1BP1 ADM RHOB OXR1 CHD9 RPL15 CFLAR SSBP2 TGIF1 RPL31 DUSP6 SQSTM1 SOD2 MTCH1 CRBN RSL24D1 XBP1P1 BMPR2
VIM SYNCRIP DOCK4 ZFP36L2 CREG1 ABCA1 TMEM106B ITM2B RSL1D1 THBS1 HECA ZMAT3 ID3 MBNL2 SCGB1D1 MBNL1 PCDHB16 RAB31 ANKRD12 SESN1 SCAMP1 ANKRA2 ATP1B1 HSPB1 LITAF
FEM1C PLPPR3 B2M FDFT1 LONP1 SLC2A1 GABARAPL1 CHMP1B GADD45B ARL6IP5 SERINC1 HSP90AA1 GDF15 TIPARP GBP2 RPS24 VEGFA PJA2 PTP4A3 FAM117B FOXO3 FOXN3 DUSP5 RB1CC1 EFNA1
MANBA NOP53 CCPG1 ZMIZ1 KAT2B PHF21A S100A10 MXD4 EEF1A1 TOP2A GRN HIF1A LETMD1 NFE2L2 AMD1 ENC1 IVNS1ABP RPL22 IRF2BP2 JMJD1C TUBB2A H2BC5 SERPINE2 KDM5B EIF2S1
SLC40A1 PIGU PELI1 MKLN1 CCDC28A TGFBI IL6ST FTH1 POLR1B RPL13A HMGCR SQLE MYL12A MCM6 ELOVL6 EIF3H PCMTD2 TNFSF10 DNAJB4 HSD17B11 N4BP2L2 MKNK2 LPP SKAP2 AP1S2
CKS2 STAT1 FXR1 CCND1 MARCKS BBX TCF7L2 IFIT2 NR3C1 MYCBP2 FYN CKB IER3 CXCL8 SLC25A21 CEBPB SUCLG2 MKRN1 MAD2L1 KLHDC2 PIK3R1 PABPC1 PSAT1 EZH2 ABCE1
PGK1 PITRM1 PIK3IP1 JMY ARRDC3 RIPOR2 DHRS3 NPC2 GLUL DECR1 SLC7A5 SIPA1L2 CSTB NFIL3 RICTOR RIN2 FABP5P1 MLF2 SH3BGRL LTA4H AHR DEK SLC20A1 VSIG2 LDHA
TMEM123 MMD TBC1D15 H2BC12 VCAN TUBA1A PROS1 FKBP5 ISG20 PNISR ABRAXAS1 FZD9 CDKN1B WASL TNFRSF21 CCSER2 SDCBP NCOA7 DDX21 SELENOP TTC3 ZNF217
